Trappii complex (TRAPPII)
Drosophila melanogaster, FlyBase gene groups

Identifier: FBgg0001234
Parent terms: subgroup of Trapp complexes (TRAPP)

Members (9):
Bet3 Bet5 brun CG9067 SIDL Trs20 Trs23 Trs31 Trs33
